Pterois volitans: curated Gene Ontology annotations
Source: UniProt-GOA
Evidence codes: EXP inferred from experiment; IDA direct assay

venom-mediated disruption of extracellular matrix in another organism (biological process, GO:0044523)
- K7ZMF5 (Hyaluronidase): involved in, IDA PMID:24395601

hyalurononglucosaminidase activity (molecular function, GO:0004415)
- K7ZMF5: enables, IDA (has input hyaluronate) PMID:24395601

extracellular region (cellular component, GO:0005576)
- K7ZMF5: located in, IDA PMID:24395601
- P0DUJ5 (Pteroicidin-alpha): located in, EXP PMID:29108968
